Compound: RO0325308-000
Species: Homo sapiens
Database: Probes & Drugs

Targets (47):
- AAK1 (AP2 associated kinase 1): inhibitor; biochemical pActivity 6.13
- ABL2 (ABL proto-oncogene 2, non-receptor tyrosine kinase): inhibitor; biochemical pActivity 7.22
- BCR (BCR activator of RhoGEF and GTPase): inhibitor; biochemical pActivity 6.22
- BMP2K (BMP2 inducible kinase): inhibitor; biochemical pActivity 5.83
- CAMKK2 (calcium/calmodulin dependent protein kinase kinase 2): inhibitor; biochemical pActivity 5.88
- CDK7 (cyclin dependent kinase 7): inhibitor; biochemical pActivity 7.3
- CHEK1 (checkpoint kinase 1): inhibitor; biochemical pActivity 5.71
- CLK1 (CDC like kinase 1): inhibitor; biochemical pActivity 7.22
- CSK (C-terminal Src kinase): inhibitor; biochemical pActivity 5.81
- CSNK2A1 (casein kinase 2 alpha 1): inhibitor; biochemical pActivity 5.84
- CSNK2A2 (casein kinase 2 alpha 2): inhibitor; biochemical pActivity 5.75
- CSNK2A3 (casein kinase 2 alpha 3): inhibitor; biochemical pActivity 5.84
- EPHA2 (EPH receptor A2): inhibitor; biochemical pActivity 5.95
- EPHA4 (EPH receptor A4): inhibitor; biochemical pActivity 6.07
- EPHA5 (EPH receptor A5): inhibitor; biochemical pActivity 6.11
- EPHB1 (EPH receptor B1): inhibitor; biochemical pActivity 7.14
- EPHB2 (EPH receptor B2): inhibitor; biochemical pActivity 7.25
- EPHB4 (EPH receptor B4): inhibitor; biochemical pActivity 7.22
- ERCC2 (ERCC excision repair 2, TFIIH core complex helicase subunit): inhibitor; biochemical pActivity 7.4
- FER (FER tyrosine kinase): inhibitor; biochemical pActivity 7.23
- FLT4 (fms related receptor tyrosine kinase 4): inhibitor; biochemical pActivity 7.55
- GAK (cyclin G associated kinase): inhibitor; biochemical pActivity 7.23
- GSK3A (glycogen synthase kinase 3 alpha): inhibitor; biochemical pActivity 7.23
- GSK3B (glycogen synthase kinase 3 beta): inhibitor; biochemical pActivity 7.22
- IRAK3 (interleukin 1 receptor associated kinase 3): inhibitor; biochemical pActivity 5.82
- LCK (LCK proto-oncogene, Src family tyrosine kinase): biochemical pActivity 6.4
- PAK4 (p21 (RAC1) activated kinase 4): inhibitor; biochemical pActivity 5.93
- PHKG2 (phosphorylase kinase catalytic subunit gamma 2): inhibitor; biochemical pActivity 5.73
- PIP4K2C (phosphatidylinositol-5-phosphate 4-kinase type 2 gamma): inhibitor; biochemical pActivity 5.89
- PKN3 (protein kinase N3): inhibitor; biochemical pActivity 6.82
- PLK4 (polo like kinase 4): inhibitor; biochemical pActivity 6.2
- PRKAA1 (protein kinase AMP-activated catalytic subunit alpha 1): inhibitor; biochemical pActivity 6.1
- PRKAG1 (protein kinase AMP-activated non-catalytic subunit gamma 1): inhibitor; biochemical pActivity 6.28
- PRKAG2 (protein kinase AMP-activated non-catalytic subunit gamma 2): inhibitor; biochemical pActivity 6.24
- PRKCQ (protein kinase C theta): inhibitor; biochemical pActivity 6.11
- PTK2 (protein tyrosine kinase 2): inhibitor; biochemical pActivity 6.19
- PTK2B (protein tyrosine kinase 2 beta): inhibitor; biochemical pActivity 6.44
- RET (ret proto-oncogene): inhibitor; biochemical pActivity 6.06
- RIOK2 (RIO kinase 2): inhibitor; biochemical pActivity 6.85
- RPS6KA6 (ribosomal protein S6 kinase A6): inhibitor; biochemical pActivity 6.21
- SIK2 (salt inducible kinase 2): inhibitor; biochemical pActivity 6.03
- SMG1 (SMG1 nonsense mediated mRNA decay associated PI3K related kinase): inhibitor; biochemical pActivity 6.92
- SRC (SRC proto-oncogene, non-receptor tyrosine kinase): inhibitor; biochemical pActivity 5.98
- TNK1 (tyrosine kinase non receptor 1): inhibitor; biochemical pActivity 6.33
- TNK2 (tyrosine kinase non receptor 2): inhibitor; biochemical pActivity 7.29
- ULK1 (unc-51 like autophagy activating kinase 1): inhibitor; biochemical pActivity 5.79
- YES1 (YES proto-oncogene 1, Src family tyrosine kinase): inhibitor; biochemical pActivity 5.99
